Organism: Danio rerio
Source: Gene Ontology annotations
Aspect: cellular component
Evidence codes: EXP inferred from experiment; IBA biological aspect of ancestor; IEA electronic annotation; ISS sequence or structural similarity

Genes annotated directly (5):
- spns2 (SPNS lysolipid transporter 2, sphingosine-1-phosphate): located in, EXP PMID:19074308; IEA
- vac14 (vac14 homolog (S. cerevisiae)): is active in, IBA | located in, ISS; IEA
- wdr81 (WD repeat domain 81): located in, ISS
- wdr91 (WD repeat domain 91): located in, ISS
- zdhhc11 (zDHHC palmitoyltransferase 11): located in, ISS

Genes annotated directly: located in, IEA (61):
si:ch211-202h22.9, snx10a, acap3a, vps45, si:dkeyp-75b4.8, abhd17aa, htr4, steap4, clcn6, mcoln3b, lamp1b, steap3, ntrk2a, abcb6b, vps53, aqp4, ntrk3a, si:dkey-247m21.3, mcoln1a, ehd2a, kcnk6, lamp3, lamp2, rhobtb4, ehd3,
chmp6a, cd68, mrc1a, chmp1a, si:ch211-202h22.8, litafd, clcn5b, rhobtb1, leprot, ntrk1, dtnbp1a, acap1, ntrk2b, rnf167, ncf4, ap3d1, mcoln3a, steap2, napepld, wu:fb13g09, si:ch211-202h22.7, snx13, mcoln1b, sort1b, vta1,
abca2, rhobtb2a, abcb6a, ntrk3b, ehd4, usp8, abcc12, sppl2b, chmp5b, rhobtb2b, snx10b

Genes annotated directly: located in, ISS; IEA (20):
vps29 mical1 vps41 tmem150b becn1 slc46a1 slc48a1a sort1a litaf lamp5 tmem151ba slc48a1b tmem175 zdhhc1 cptp marchf2 znrf2b tmem45b coro1ca vps26a

Genes annotated directly: is active in, IBA (10):
abhd17c, ankfy1, appl1, clcn3, slc66a2, snx1a, tmem108, vps13a, vps13c, wdr44

Genes annotated directly: is active in, IBA | located in, IEA (6):
abhd17ab clcn5a acap2a tpcn1 zgc:162872 tbc1d5

Further genes annotated to more specific terms (151):
abhd6a, uevld, chmp6b, cyb561a3b, mhc2dbb, rab11fip4b, vps33a, washc2c, rap2aa, rab44, pllp, slc30a2, arl8a, osbpl11, mmgt1, pld1a, rab11fip2, sh3gl1a, zdhhc2, chmp1b, notch1b, rab11a, abhd6b, abcb11b, snx30,
ephb1, vps18, ubap1la, snx27a, zfyve9a, stard3, stam2, sorcs2, lamtor1, clvs2, pip4p1b, abca5, sorl1, pacsin2, chmp4ba, arl8bb, mhc2d8.35b2, ubap1, slc11a2, mvb12a, mapkap1, slc9a7, lamtor2, vopp1a, chmp2bb,
ocrl, chmp2ba, micall2b, myof, scamp5b, chmp7, chmp2a, atp11b, zfyve16, rab5aa, pld3, rab13, cyb561a3a, gga3a, marchf1, ap5m1, vps37ba, stx12, ldlrad4b, plpp2a, pip4p2, b2m, rab4a, abcc4, slc39a14,
snx16, marchf8, zfyve27, slc39a4, dagla, chmp4bb, tsg101b, plekhf2, stx7l, ubap1lb, mhc2d8.35a1, inpp5b, mvb12bb, snx8a, mhc2dhb, snx14, rab11fip4a, snf8, chmp3, ldlrad4a, slc38a9, inpp4ab, vps36, tmem106ba, washc1,
cftr, slc30a4, slc9a6a, tmem106bb, mhc2d4b, baiap3, rap2ab, slc15a4, slc31a2, snx20, myofl, sh3gl1b, atp13a3, pi4k2b, tmem163a, scamp5a, vps37d, stx12l, rab11fip3, zgc:91968, dysf, rab14l, slc31a1, gga3b, zfyve9b,
pikfyve, gripap1, kif16ba, b2ml, arl8ba, zfyve28, mvb12ba, mhc2dga, lamtor3, dop1b, pip4p1a, inpp4aa, vamp7, rab4b, mhc2d8.46a, vps25, kidins220b, vopp1b, snx8b, hgs, gga1, vps4b, vps33b, tmem163b, zmp:0000001006,
mtmr2

GO term: endosome membrane
The lipid bilayer surrounding an endosome.
Identifier: GO:0010008
Synonyms: endosomal membrane
Parent terms: is a cytoplasmic vesicle membrane; is a bounding membrane of organelle; part of endosome
Child terms with annotated genes: ESCRT I complex (9); ESCRT II complex (3); ESCRT III complex (11); cytoplasmic side of endosome membrane (5); extrinsic component of endosome membrane (1); early endosome membrane (73); late endosome membrane (92); Vps55/Vps68 complex (1); recycling endosome membrane (38); postsynaptic endosome membrane (2)
